Transcription factor: lin-14 (Protein lin-14)
Species: Caenorhabditis elegans
Database: TransmiR v3, literature

Repressed microRNAs (4):
- cel-mir-237: PMID 27815363
- cel-mir-241: PMID 27815363
- cel-mir-48: PMID 27815363
- cel-mir-84: PMID 27815363
